Disease: autosomal dominant intellectual developmental disorder 64
Species: Danio rerio
Database: Alliance of Genome Resources disease annotations
Description: An autosomal dominant intellectual developmental disorder characterized by mildly to severely impaired intellectual development (ID) with speech delays that has material basis in heterozygous mutation in the ZNF292 gene on chromosome 6q14.
Identifier: DOID:0061037
Synonyms: autosomal dominant mental retardation 64; MRD64
Parent terms: is a autosomal dominant intellectual developmental disorder
Evidence codes: IEA electronic annotation

Associated genes (2):
- znf292a (zinc finger protein 292a): implicated via orthology, IEA based on ZNF292 (Hsa)
- znf292b (zinc finger protein 292b): implicated via orthology, IEA based on ZNF292 (Hsa)
